# PMC4726337-srep19705-s4.xls-M IL-4 Vs M IFN-γ LPS-Unnamed 12 IRF6

Organism: Homo sapiens
Source: Enrichr library Rummagene transcription factors
Set type: gene sets mined from supplementary tables of open-access papers
Resource: https://rummagene.com/

Genes (645):
ABCF1, ABI1, ACAT2, ACBD5, ACOXL, ACSL6, ACSS1, ACTR2, ADA, ADD2, AFDN, AHCTF1, AHDC1, AHSP, AIF1, AKAP14, AKT3, ALDH8A1, AMPD2, ANGPTL3, ANKRD34A, ANKRD35, ANTXR1, ANXA8, ANXA8L1,
APBB1IP, APOBEC3B, APOBEC3D, APOBEC3F, APOBEC3G, APOBEC3H, AQP3, AQP7, AQP7B, AQP7P3, ARGLU1, ARHGAP25, ARHGAP29, ARHGEF11, ARHGEF2, ARHGEF7, ARID4B, ARID5B, ARL5B, ARMC12, ATG4B, ATG5, ATP13A2, ATP1A2, ATP1A4,
ATP1B4, ATP5PF, ATP6V1B1, ATP6V1G2, BACH1, BAMBI, BATF3, BCAN, BCL11A, BCOR, BDP1, BID, BLOC1S2, BMP10, BRINP2, BRINP3, BRWD1, CACNB2, CAMK1G, CARMIL1, CASQ1, CASS4, CAV1, CCDC93, CCL1,
CCL2, CCL7, CCL8, CCN2, CD1D, CD2, CD207, CD99, CDC42EP3, CDK11A, CDK11B, CDK18, CDSN, CELF2, CENPL, CEP170, CEP68, CFAP45, CHIC1, CHIT1, CHST10, CLPS, CLPSL2, CMPK2, CNST,
COL13A1, COL18A1, COL19A1, COL6A2, COL6A3, COMT, CRABP2, CRYBA4, CSF1, CSF2, CSGALNACT2, CSNK2B, CST7, CTNNBL1, CTSA, CWF19L1, CYB5R3, CYLC2, CYRIA, CYSLTR2, D2HGDH, DCPH1, DDAH2, DDHD1, DDR1,
DEGS1, DGCR2, DHRS3, DIDO1, DLEU7, DLK1, DNAJB6, DNAJC4, DOC2B, DSCAM, DTNB, DUSP23, DYRK1B, DZANK1, EDN1, EDN3, EDNRB, EEF1A2, EFNB2, EGFL6, EHBP1, ELAC2, ELMO2, ENO4, ENTPD6,
EPB41, EPHX1, EPS8L3, ERCC5, ERG, ESPN, ESPNL, ETS2, ETV3L, EYA4, EZR, FAM124A, FAM135A, FAM209A, FAM209B, FAM20C, FAM47A, FAM47B, FAM47C, FAM47DP, FAM76A, FARP2, FBH1, FBL, FBXO7,
FCGR1A, FCGR1BP, FERD3L, FERMT2, FHIP2A, FHL3, FIGLA, FKBP2, FMO5, FMR1, FOXE3, FOXN2, FOXO1, FOXO3, GABRD, GADD45A, GADD45G, GAL3ST2, GAS6, GATA3, GCFC2, GCNT2, GDF7, GET1, GKN1,
GKN2, GLDC, GLIPR2, GLIS3, GLUL, GMNN, GNA13, GNE, GNL1, GON4L, GPA33, GPANK1, GPATCH4, GPR137, GPR183, GPR61, GREB1, GRHL3, GRID1, GSTM1, GSTM2, GSTM3, GSTM5, GSTO1, GSTO2,
H2AC18, H2AC19, H2AC4, H2AC8, H2BC13, HDDC2, HDHD3, HERC4, HES6, HIC2, HIF1AN, HIVEP2, HK1, HK2, HLA-DOB, HLA-DQA1, HLA-DQA2, HLA-DRA, HLA-DRB1, HLA-DRB3, HLA-DRB4, HLA-DRB5, HLCS, HMGN1, HMGN3,
HMX2, HNRNPH3, HOXA1, HOXA2, HOXA7, HOXA9, HS1BP3, HS3ST3B1, HSPA13, HSPH1, HTR7, ID4, IER3, IER5L, IFNAR2, IFNLR1, IGSF8, IGSF9, IL13RA1, IL15RA, IL17RA, IL1A, IL1B, IL2RA, ING5,
INPP4A, INSIG2, INSRR, INTS7, IQGAP3, IRF4, ISG15, ITGA10, ITPRIP, JAM2, JMJD1C, JUN, KATNAL1, KCNE1, KCNJ15, KCNJ9, KCNK13, KDM4C, KIAA0040, KIAA1210, KIAA1671, KIDINS220, KIFAP3, KLHL21, KLHL22,
KRABD5, LATS2, LBX1, LDOC1, LHX6, LIX1L, LMNA, LRIG2, LRRC27, LSS, LST1, LTB, LTBP1, LY6G6C, M1AP, MAP3K4, MAP3K8, MARCKS, MAS1, MBNL2, MBOAT2, MCUR1, MDC1, MECR, MED15,
MEN1, MET, METTL18, MGAT3, MGAT4A, MGST3, MICA, MICB, MORN1, MPHOSPH10, MPIG6B, MR1, MRPL24, MRPL39, MRPS6, MSH5, MTRES1, MTRF1L, MX1, MX2, MXD1, MYLK4, MYPN, MYSM1, NADK,
NAGK, NAXE, NCAM2, NCR3, NDUFB8, NEUROG3, NFAM1, NFX1, NFYC, NINJ1, NIPAL3, NKAPL, NKX6-2, NOL6, NOX1, NR4A3, NRP1, NRXN2, NSL1, NUDT10, NUDT11, NUDT22, NUTM2A, NUTM2B, NUTM2D,
NUTM2E, NUTM2F, NUTM2G, NVL, OGFR, OR10K2, OR1L8, OR1N1, OR2B6, OR2J1, OR2J2, OR2J3, OTUD3, P2RX6, PADI2, PADI6, PAPPA, PAQR6, PAX7, PCIF1, PDGFB, PDLIM1, PDLIM4, PDZD7, PELI1,
PEX19, PFKFB3, PGM5, PHACTR1, PHACTR3, PIGM, PKD2L1, PLA2G2A, PLA2G2E, PLA2G5, PLCH2, PLEKHN1, PLS3, PLTP, PNPT1, POLR1B, POU2F1, POU3F1, PPDPF, PPP1R12B, PPP1R14B, PPP1R21, PPP1R26, PRDM1, PRELP,
PREX1, PRKAB2, PRKACB, PRKCZ, PRL, PRLHR, PRODH, PROKR1, PRR3, PSMB9, PSMG3, PTEN, PTGES, PTGR1, PTGS1, PTPN1, PTPN20, PTPRC, PTPRU, PYGB, RAB29, RABGAP1L, RABIF, RANBP1, RBBP9,
RBM34, RC3H1, RCAN3, RECK, RERE, RET, RFLNB, RFX3, RGS18, RGS2, RGS3, RGS9, RIMBP3, RIMBP3B, RIMBP3C, RIMS3, RIT1, RLIM, RNF115, RNF182, RNF217, RNF223, RO60, RPL10A, RPP21,
RPS16, RPS24, RPS6KA4, RSAD2, RTCB, RTEL1, RUFY2, S100A8, S100A9, SAMD11, SAMSN1, SARDH, SCMH1, SCO1, SCRN1, SCUBE3, SEC22B, SELL, SEMA4D, SEMA4F, SEMA4G, SEMG1, SEMG2, SERP2, SERPINB1,
SERPINB2, SERPINB8, SERPINB9, SGSM1, SH2D2A, SLAIN1, SLAMF8, SLAMF9, SLC16A1, SLC16A10, SLC19A1, SLC25A24, SLC2A12, SLC30A1, SLC35B3, SLC35E2A, SLC35E2B, SLC35F5, SLC39A11, SLC5A2, SLC5A7, SLC60A1, SLC9A8, SLCO4A1, SMCP,
SMG5, SMOC2, SMOX, SMPDL3B, SMYD3, SNX19, SOD2, SORBS1, SOX4, SPATA2, SPATA45, SPOPL, SPRED2, SPRR3, SPSB1, SRSF10, SSBP3, STIP1, STK4, STMN3, STX12, SULT1C2, SV2A, SWT1, SYCP2,
SYN3, SYNGR1, SYT11, TACR1, TACR2, TAGAP, TAGLN2, TANK, TAP1, TAP2, TATDN3, TBC1D32, TBL1X, TBL1Y, TBR1, TBX19, TCP1, TEX26, TFAP2C, TFEC, TGFB1I1, THEMIS2, TIA1, TLR4, TMCO1,
TMEM121B, TMEM14B, TMEM14C, TMEM14DP, TMEM14EP, TMEM255A, TMEM52, TNFAIP3, TNFRSF25, TNFRSF9, TNFSF15, TNN, TOMM20, TOMM5, TP53TG5, TPD52L1, TRAF3IP2, TRAM1L1, TRIM27, TRIM39, TRMT2A, TRMT2B, TRPT1, TSC22D1, TSPAN15,
TTL, TTPAL, TUBA3C, TUBA3D, TXNIP, UBE3A, UBQLN4, UCHL5, UCK2, USP16, USP18, USP41P, VARS2, VEGFB, VPREB1, VPS13D, VPS54, WDR73, WFDC12, WFDC2, WIPF3, WNT8B, WTAP, XKR8, YME1L1,
YY1AP1, ZBTB2, ZCCHC12, ZCCHC18, ZDHHC20, ZDHHC8, ZKSCAN8, ZNF326, ZNF335, ZNF438, ZNF483, ZNF618, ZNG1A, ZNG1B, ZNG1C, ZNG1E, ZNG1F, ZSCAN2, ZSCAN26, ZSWIM3

Study: PMC4726337
